SIK1 (salt inducible kinase 1)
Homo sapiens, KEA3, PhosphoNetworks.rawKSI library

Content: substrates found on protein microarrays (PhosphoNetworks)

Substrates (114):
ACAP2, ACTL6B, AGFG2, AK2, ANKS1A, ARAP1, ARNT2, ASAP2, ASAP3, ATF6, BFAR, BMX, CBFA2T3, CBL, CDC25A, CLASRP, CRK, CSDC2, CSDE1, CSRP1, CSRP3, CTTN, DDX19B, DGCR8, DNASE1L3,
EIF2AK2, EIF2B5, EIF4B, EIF4H, EXOSC1, EXOSC3, EXOSC5, FIP1L1, GPATCH2, GPBP1L1, HAGH, HCLS1, HLCS, KCNIP2, KHDRBS2, KHDRBS3, KHNYN, KLHL29, LARP1B, LHX6, LIG1, LZTFL1, MDM4, METTL3, MIS18BP1,
MLX, MYF6, NCBP2, NCS1, NFATC4, NMRAL1, NOC2L, NOL7, NPM1, NUAK1, NUP133, ODC1, ORC1, PAGE4, PCBD1, PDS5A, PGM1, PHF20L1, PIK3C3, POP7, PPIE, PPP2R5D, PQBP1, PRDX1, PRICKLE3,
PRKAR1A, R3HDM2, RBM12, RBM17, RBM46, RNF2, RPA2, RPL28, RUVBL1, SAFB2, SARS1, SF3B2, SLC4A1AP, SMPX, SRA1, SRXN1, SSBP3, SSBP4, SSX2, STIP1, TBX20, TCEAL1, TCEAL6, TEAD3, THOC3,
TRIP13, UBB, XPA, XRCC1, XRCC4, ZC3H7A, ZHX1, ZMYM3, ZNF26, ZNF334, ZNF398, ZNF428, ZNF610, ZYX
